GO term: acetylcholine receptor signaling pathway
Species: Mus musculus
Database: Gene Ontology annotations
Description: The series of molecular signals generated as a consequence of an acetylcholine receptor binding to one of its physiological ligands.
Identifier: GO:0095500
Synonyms: acetylcholine receptor signalling pathway
Parent terms: is a postsynaptic signal transduction; part of cellular response to acetylcholine
Child terms with annotated genes: G protein-coupled acetylcholine receptor signaling pathway (22)
Aspect: biological process
Evidence codes: IBA biological aspect of ancestor; IDA direct assay; IEA electronic annotation; IGI genetic interaction; IMP mutant phenotype; ISO sequence orthology; ISS sequence or structural similarity; NAS non-traceable author statement

Genes annotated directly (18):
- Sorbs2 (sorbin and SH3 domain containing 2): acts upstream of or within, IGI with Crkl PMID:26527617; IGI with Sorbs1 PMID:26527617
- Ly6h (lymphocyte antigen 6 family member H): acts upstream of or within, IDA PMID:26276394 | involved in, IBA
- Ache (acetylcholinesterase): acts upstream of or within, IMP PMID:14645660
- Ly6g6e (lymphocyte antigen 6 family member G6E): acts upstream of or within, IDA PMID:26276394 | involved in, IBA
- Slurp2 (secreted Ly6/Plaur domain containing 2): involved in, ISS; IBA; ISO
- Ly6g6d (lymphocyte antigen 6 family member G6D): acts upstream of or within, IDA PMID:26276394 | involved in, IBA
- Lypd1 (Ly6/Plaur domain containing 1): acts upstream of or within, IDA PMID:26276394 | involved in, IBA
- Chrna9 (cholinergic receptor, nicotinic, alpha polypeptide 9): involved in, IEA; ISO
- Chrna10 (cholinergic receptor, nicotinic, alpha polypeptide 10): involved in, ISO
- Ly6e (lymphocyte antigen 6 family member E): acts upstream of or within, IDA PMID:26276394 | involved in, IBA
- Chrm3 (cholinergic receptor, muscarinic 3, cardiac): involved in, IEA; ISO
- Chrna3 (cholinergic receptor, nicotinic, alpha polypeptide 3): involved in, IBA; ISO
- Chrna7 (cholinergic receptor, nicotinic, alpha polypeptide 7): involved in, IDA (occurs in brain) PMID:19230830; ISO; IEA
- Sorbs1 (sorbin and SH3 domain containing 1): acts upstream of or within, IGI with Crkl PMID:26527617; IGI with Sorbs2 PMID:26527617
- Crkl (Crk like proto-oncogene, adaptor protein): acts upstream of or within, IGI with Sorbs2 PMID:26527617; IGI with Sorbs1 PMID:26527617
- Chrnb2 (cholinergic receptor nicotinic beta 2 subunit): acts upstream of or within, IDA PMID:26276394 | involved in, IBA; ISO; IEA
- Large1 (LARGE xylosyl- and glucuronyltransferase 1): acts upstream of or within, IMP PMID:19346129
- Chrna4 (cholinergic receptor, nicotinic, alpha polypeptide 4): acts upstream of or within, IDA PMID:26276394 | involved in, IBA; ISO; IEA

Genes annotated directly: involved in, IBA; IEA; ISO (5):
- Chrna5 (cholinergic receptor, nicotinic, alpha polypeptide 5)
- Chrna2 (cholinergic receptor nicotinic alpha 2 subunit)
- Chrna6 (cholinergic receptor, nicotinic, alpha polypeptide 6)
- Chrnb3 (cholinergic receptor, nicotinic, beta polypeptide 3)
- Chrnb4 (cholinergic receptor, nicotinic, beta polypeptide 4)

Genes annotated directly: involved in, IBA (15):
Chrna1, Chrnb1, Chrnd, Chrne, Chrng, Ly6a, Ly6c1, Ly6c2, Ly6f, Ly6g, Ly6g2, Ly6g6g, Ly6i, Lynx1, Psca

Complexes and other annotated entities (2):
- Muscle-type nicotinic acetylcholine receptor complex, alpha1-beta1-delta-gamma: involved in, NAS PMID:21480901
- Muscle-type nicotinic acetylcholine receptor complex, alpha1-beta1-delta-epsilon: involved in, IDA PMID:15864502

Further genes annotated to more specific terms (21):
Chrm5, Hrh4, Chrm4, Trpc1, Cdk5r1, Chrm1, Gnai2, Oprm1, Gnaq, Prkcb, Rgs8, Gna11, Itpr1, Anxa7, Hrh3, Rgs10, Gna14, Plcb1, Stim1, Orai1, Chrm2
